# MCF10

Organism: Homo sapiens
Source: Enrichr library ARCHS4 Cell-lines
Set type: genes most highly and specifically expressed in a cell line or tissue across uniformly processed public RNA-seq samples
Resource: http://amp.pharm.mssm.edu/archs4

Genes (2395):
A2ML1, A4GALT, ABCA10, ABCA12, ABCA6, ABCB10, ABCC2, ABCC3, ABLIM1, ABLIM2, ABLIM3, ABRACL, ABTB3, ACAA2, ACAT1, ACBD6, ACKR1, ACOT11, ACOT9, ACSL1, ACTBL2, ACTL10, ACTN1, ACTRT3, ADAD2,
ADAM12, ADAM15, ADAM21, ADAM21P1, ADAMTS7, ADAMTS7P1, ADCY3, ADGRA3, ADGRF4, ADGRG1, ADGRG2, ADGRG6, ADH1A, ADI1, ADIPOR1, ADIRF, ADORA1, ADORA2B, ADORA2BP1, ADRA1B, ADRB1, ADRB2, ADSS2, ADTRP, AFAP1L1,
AFAP1L2, AGTRAP, AHDC1, AHNAK2, AIDA, AIPL1, AJUBA, AK1, AK4, AK4P1, AK4P6, AKNAD1, AKR1B10, AKR1C1, AKR1C2, AKR1C3, AKR1C7P, AKT3, ALCAM, ALDH1A3, ALDH1L2, ALDH3A1, ALDH3A2, ALDH3B1, ALDH7A1,
ALDH9A1, ALG14, ALOX15B, ALOX5AP, ALOXE3, ALPP, ALS2CL, AMIGO2, AMOTL1, AMOTL2, AMTN, ANGEL2, ANGPTL4, ANKK1, ANKRD18A, ANKRD18B, ANKRD19P, ANKRD2, ANKRD20A10P, ANKRD20A11P, ANKRD22, ANKRD29, ANKRD35, ANKRD65, ANO9,
ANPEP, ANXA1, ANXA2, ANXA2P1, ANXA2P2, ANXA2P3, ANXA3, ANXA4, ANXA8, ANXA8L1, AOX1, AP1M2, AP1S3, APBB2, APCDD1L, APLF, APOBEC3H, APOL6, AQP7, ARAP2, ARAP3, AREG, ARGFXP2, ARHGAP10, ARHGAP22,
ARHGAP23, ARHGAP31, ARHGAP32, ARHGAP8, ARHGDIB, ARHGEF10, ARHGEF16, ARHGEF3, ARHGEF34P, ARHGEF37, ARHGEF4, ARHGEF5, ARK2C, ARL14, ARL2BPP4, ARL4D, ARL6IP5, ARL8A, ARMC12, ARMS2, ARPC1B, ARPC2, ARPC5, ARSI, ARSJ,
ARV1, ASAP2, ASS1, ASS1P1, ATL1, ATL3, ATOSB, ATOX1, ATP10D, ATP2B4, ATP5MC1P4, ATP5MC1P6, ATP5MC3, ATP5PBP5, ATP6V0A4, ATP6V0E1, ATP6V1B1, ATP6V1D, ATP8A2, AVEN, AVPI1, AWAT2, B3GNT3, B3GNT5, B4GALT1,
BACE2, BAD, BAIAP2, BAIAP2L2, BASP1, BBOX1, BBS12, BCAR3, BCL11A, BCL11B, BDKRB1, BDKRB2, BEST2, BICDL1, BIK, BIN1, BIRC3, BLCAP, BLNK, BLZF1, BMAL1, BMAL2, BMP1, BMP2, BMPR1B,
BMS1P11, BNC1, BOLA1, BOLA3P3, BPNT1, BRI3, BROX, BTBD10, BTBD6, BTC, BTF3P10, BTF3P2, BUB1B-PAK6, C13orf42, C1orf116, C1orf74, C1QTNF2, C1QTNF9B, C1R, C2CD4C, C2CD4D, C3, CA12, CA2, CAB39,
CABP7, CABYR, CACNG2, CACYBP, CACYBPP2, CADM3, CAGE1, CALB1, CALD1, CALML3, CAMK1G, CAMK2B, CAMK2N1, CAMK2N2, CAMLG, CAMSAP2, CAPG, CAPN1, CAPN2, CAPN6, CAPN8, CAPNS2, CAPZA3, CARD10, CARD16,
CARD17P, CARD18, CARD6, CARS2, CASP1, CASP1P2, CASP4, CASP6, CASZ1, CAV1, CAV2, CAVIN1, CAVIN2, CAVIN3, CBLC, CBR1, CBR3, CCBE1, CCDC107, CCDC149, CCDC175, CCDC192, CCDC33, CCDC51, CCDC54,
CCDC80, CCL20, CCL28, CCN1, CCNA1, CCNDBP1, CCNO, CCR3, CCT7P1, CD109, CD14, CD151, CD164L2, CD177, CD1D, CD24, CD24P4, CD274, CD44, CD46, CD58, CD59, CD70, CD82, CD86,
CD9, CDA, CDC42EP3, CDC42EP5, CDC42SE1, CDC50B, CDC73, CDCP1, CDH1, CDH10, CDH13, CDH16, CDH3, CDH4, CDK14, CDK18, CDK20, CDK5R2, CDKN1A, CDKN1C, CDRT15L2, CDS1, CDSN, CEBPB, CEBPD,
CELSR1, CENPBD2P, CENPS, CEP170B, CES1, CES1P1, CES1P2, CES2, CES4A, CFAP157, CFAP184, CFAP251, CFAP61, CFAP97, CFB, CFH, CGAS, CGB2, CGB5, CGB7, CGB8, CGREF1, CHI3L2, CHMP3, CHMP4C,
CHN1, CHRNA9, CHRNE, CHST15, CHST3, CHST4, CHSY3, CHURC1, CIART, CICP7, CIMAP1B, CIMAP2, CITED4, CKLF-CMTM1, CKMT1A, CKMT1B, CLCA2, CLCA3P, CLCA4, CLCF1, CLCN4, CLDN1, CLDN16, CLDN7, CLEC2B,
CLIC3, CLIC4P1, CLIP4, CLMP, CLTB, CLVS1, CMKLR2, CNIH4, CNKSR1, CNN2, CNN2P1, CNOT12, CNTN1, CNTN3, CNTNAP3, CNTNAP3P2, COA6, COA8, COBL, COBLL1, COL12A1, COL16A1, COL17A1, COL22A1, COL4A1,
COL4A2, COL4A4, COL4A5, COL4A6, COL5A3, COL7A1, COL8A1, COMMD6, COPS8, CORO2A, CORO2B, COX16, COX17, CPA4, CPNE4, CPNE8, CPO, CPVL, CPXCR1, CRACDL, CRB3, CRCT1, CREG1, CREG2, CRIM1,
CRIP2, CRNN, CROT, CRP, CRYAB, CRYBA2, CRYBB2, CRYBB3, CRYBG2, CSF1R, CSF3, CSMD3, CSNK1E, CSRP1, CST6, CSTA, CTAGE11P, CTAGE15, CTAGE4, CTAGE8, CTBP2, CTBP2P4, CTDSPL, CTNNA1, CTSB,
CTSC, CTSO, CTSV, CTSZ, CTTNBP2NL, CXADRP2, CXCL1, CXCL10, CXCL14, CXCL2, CXCL3, CXCL8, CXCR1, CYB561, CYB561D2, CYB5R1, CYBRD1, CYCSP25, CYP1B1, CYP26B1, CYP27B1, CYP27C1, CYP2J2, CYP39A1, CYP3A4,
CYP4B1, CYP4F11, CYP4F29P, CYP4F3, CYP4X1, CYP51A1P2, CYRIA, DAAM1, DAB2IP, DAPP1, DAW1, DCAF6, DCN, DCP1B, DDIT4, DDR1, DDX59, DDX60, DECR1, DEF6, DEFB1, DEFB126, DEGS1, DENND2C, DENND2D,
DERA, DESI2, DGKA, DHCR24, DHRS1, DHRS3, DHRS7, DHRS9, DIAPH2, DIPK1A, DIXDC1, DKK1, DLK2, DMBT1, DMKN, DNAAF4, DNAI3, DNAJC15, DNAJC3, DNER, DOCK5, DOCK9, DOK7, DPM3, DPT,
DPYD, DQX1, DRD2, DSC2, DSCAM, DSE, DSEL, DSG1, DSG2, DSG3, DSG4, DSP, DST, DSTN, DSTYK, DTHD1, DTX4, DUOX1, DUOXA1, DUOXA2, DUSP1, DUSP11, DUSP2, DUSP23, DUSP4,
DUSP5P1, DUSP6, DUSP7, DUXAP1, DYNC1I2, DYNC1I2P1, DYNLT4, DYRK3, DZIP1, DZIP1L, EBPL, ECHDC3, ECM2, EDA, EDA2R, EDAR, EDN1, EDN2, EEF1AKMT1, EEF1DP3, EEF1GP1, EFEMP1, EFHD2, EFNA1, EFNA5,
EFNB1, EFNB2, EFNB3, EGFL6, EGFLAM, EGFR, EGR3, EGR4, EHD2, EHF, EHHADH, EIF1AX, EIF1P3, EIF1P7, EIF2D, EIF4EBP3, EIF5AP4, ELAVL2, ELFN2, ELK3, ELMO3, ELOVL1, ELOVL4, EMB, EMP1,
EMP2, ENAH, ENG, ENKUR, ENSAP2, ENTPD2, EOGT, EPAS1, EPB41L4A, EPB41L4B, EPGN, EPHA1, EPHA2, EPHB2, EPHB3, EPHX4, EPN3, EPPK1, EPS8L2, EREG, ERICH5, ERVMER34-1, ESR1, ESRP1, ESRP2,
ETHE1, ETS1, ETV3, ETV7, EVA1A, EVA1C, EVC2, EVI2A, EVI2B, EVPL, EVPLL, EXOSC3P1, EXT1, EXT2, EYA2, F11R, F12, F2RL1, FA2H, FAAH2, FABP4, FABP5, FADS3, FAIM, FAM110A,
FAM110C, FAM111B, FAM114A1, FAM124A, FAM133DP, FAM151A, FAM167A, FAM177A1, FAM20C, FAM218A, FAM231D, FAM25A, FAM25BP, FAM25C, FAM25G, FAM50B, FAM78B, FAM81A, FAM89A, FANK1, FAP, FAS, FAT2, FAT4, FAXC,
FBLIM1, FBLN1, FBN2, FBXL16, FBXO16, FBXO2, FBXO28, FBXO32, FBXO39, FBXW10B, FCMR, FCRL6, FCRLA, FCRLB, FDCSP, FDPS, FDX1, FEM1AP2, FERMT1, FETUB, FGD4, FGD6, FGFBP1, FGR, FH,
FHDC1, FHIP1A, FHL2, FHOD3, FIBIN, FIGN, FJX1, FKBP1B, FKBP5, FLG, FLI1, FLNB, FLRT2, FLRT3, FMNL2, FMO4, FOLR3, FOS, FOSL1, FOSL2, FOXC1, FOXC2, FOXD1, FOXF2, FOXL1,
FOXO1, FOXQ1, FPGT, FPR1, FRMD4B, FRMD6, FRMPD1, FRMPD2, FSAF1, FSCN1, FSCN3, FSIP1, FSTL1, FSTL3, FTH1, FTH1P10, FTH1P11, FTH1P12, FTH1P15, FTH1P2, FTH1P23, FTH1P5, FTH1P7, FTLP14, FUT3,
FXYD3, FXYD5, FYB1, FZD10, FZD6, FZD8, GABRA2, GADD45A, GADD45B, GALE, GALNT14, GALNT18, GALNT3, GALNT6, GAREM1, GAS2L1, GAS2L1P2, GAS2L2, GAS6, GAST, GATA3, GBP1, GBP2, GBP3, GBP6,
GCLC, GCNT1, GCNT4, GCOM1, GCSAM, GEMIN8, GFOD1, GFPT2, GFUS, GGACT, GHR, GIPC1, GJA3, GJA5, GJB2, GJB3, GJB4, GJB5, GJB6, GLI3, GLIPR1, GLRA4, GLRB, GLRX2, GLS2,
GLULP4, GLYATL2, GM2A, GNA15, GNAI1, GNAI2, GNAO1, GNB4, GNB5, GNG11, GNG12, GNG4, GNPAT, GOLGA7B, GOT2P3, GPATCH2, GPATCH4, GPC1, GPC6, GPM6B, GPR137B, GPR141, GPR153, GPR157, GPR161,
GPR21, GPR27, GPR39, GPR85, GPR87, GPRC5A, GPSM2, GPX1, GPX1P1, GPX1P2, GPX8, GRAMD2A, GRAMD2B, GRB14, GRHL3, GRIP1, GRM3, GSAP, GSDMA, GSDMC, GSDME, GSTO2, GSTP1, GSTT2, GSTT2B,
GUCA1C, GUCY1A1, GUCY1B1, GUCY2D, GUK1, GYS2, H1-1, H2AC10P, H2AJ, H2BP2, H3-5, H3-7, HACD2, HADHA, HADHB, HAS1, HAS3, HAUS6P3, HBEGF, HCAR2, HCG22, HCG4, HCG4P11, HCG4P7, HCG4P8,
HDGFP1, HERC6, HES2, HES7, HFE, HGSNAT, HHAT, HHLA1, HIGD1A, HINT1, HK1, HLA-DOB, HLA-DRB4, HLA-F, HMGB1P27, HMGB3P8, HMGN1P3, HMGN5, HMOX2, HNRNPA1P33, HNRNPA3P12, HOMER2, HOMER3, HOOK1, HOXA1,
HOXA10, HOXA2, HOXA3, HOXA4, HOXA5, HOXA9, HOXC11, HOXC13, HOXC5, HOXC8, HOXC9, HPCAL1, HPS5, HPSE, HR, HRAS, HRCT1, HRNR, HS3ST1, HS3ST3A1, HS6ST1, HS6ST2, HSBP1L1, HSD11B1, HSD17B2,
HSF2BP, HSPA4, HSPA4L, HSPA6, HSPA8P4, HSPB1, HSPB1P1, HSPE1P5, HTATIP2, HTR7, HTRA1, HYLS1, IAH1, IARS2, ID1, ID3, IER5, IFFO2, IFI16, IFI27L2, IFI44, IFI44L, IFIT5, IFITM10, IFITM2,
IFITM3, IFNE, IFNGR1, IFNWP19, IGFBP6, IGFBP7, IGFL1, IGFL1P1, IGFL2, IGFL3, IGHV3-73, IGHV3-74, IGKV1OR2-108, IGSF3, IGSF8, IGSF9, IGSF9B, IKBKE, IKZF2, IL13RA2, IL15, IL15RA, IL17RA, IL17RE, IL18,
IL18R1, IL1A, IL1B, IL1R2, IL1RAP, IL1RAPL2, IL1RN, IL20, IL20RA, IL20RB, IL22RA1, IL22RA2, IL24, IL31RA, IL32, IL36G, IL36R, IL36RN, IL4R, IL6R, IL7, IL7R, ILDR2, IMPA2, INAVA,
INHBA, INKA1, INPP1, INPP4B, INPP5D, INSC, INSYN2B, IP6K3, IRAK1BP1, IRF2, IRF5, IRF6, IRX1, IRX2, IRX3, IRX4, IRX5, ISCA1P1, ISG20L2, ISL1, ISM1, ITGA10, ITGA2, ITGA3, ITGA4,
ITGA6, ITGB2, ITGB4, ITGB6, ITGB8, ITLN2, ITPK1, ITPKB, ITPKC, IVL, JADE2, JAG1, JAG2, JAZF1, JOSD2, JPH1, JPH2, JTB, KANK1, KANK4, KCNB2, KCNIP3, KCNJ15, KCNK1, KCNK2,
KCNK6, KCNN4, KCNQ3, KCNQ5, KCNS3, KCP, KCTD1, KCTD12, KCTD14, KCTD3, KCTD4, KDF1, KDR, KDSR, KHDC1L, KIAA0040, KIAA0930, KIAA1217, KIAA1671, KIF3A, KIFAP3, KIRREL1, KLC3, KLF13, KLF5,
KLF6, KLF7, KLF8, KLHL2, KLHL20, KLHL29, KLHL30, KLHL31, KLHL38, KLK10, KLK14, KLK5, KLK7, KLK8, KLK9, KLRC2, KLRC3, KLRF1, KLRK1, KMO, KPNA7, KPRP, KRCC1, KRT1, KRT13,
KRT14, KRT15, KRT16, KRT16P2, KRT16P3, KRT16P4, KRT16P5, KRT16P6, KRT17, KRT17P1, KRT17P2, KRT17P3, KRT17P6, KRT25, KRT3, KRT34, KRT4, KRT5, KRT6A, KRT6B, KRT7, KRT74, KRT75, KRT76, KRT77,
KRT78, KRT81, KRT82, KRT83, KRT84, KRT85, KRT86, KRT87P, KRT89P, KRT8P18, KRT9, KRTCAP3, KRTDAP, KYNU, LACC1, LAD1, LAMA3, LAMA5, LAMB1, LAMB3, LAMC1, LAMC2, LAMTOR2, LANCL3, LAPTM4A,
LCE1B, LCE1C, LCE1E, LCE3D, LCE3E, LCN2, LCP1, LDHAL6B, LDLR, LDLRAD3, LDLRAP1, LDOC1, LEMD1, LENG9, LEPROT, LETM2, LGALS1, LGALS3, LGALS7, LGALS7B, LGALS8, LGALSL, LHFPL6, LHX1, LIMA1,
LIMCH1, LIMK2, LINGO2, LIPE, LIPG, LIPK, LITAF, LMNA, LMO3, LMX1B, LONRF2P1, LOX, LPAR5, LPAR6, LPIN1, LPIN3, LRAT, LRATD1, LRATD2, LRIG3, LRRC66, LRRC8C, LRRC8E, LRRFIP1, LRRIQ1,
LRRK1, LSMEM2, LTBP1, LTBR, LTC4S, LURAP1, LUZP1, LXN, LY6D, LY6G6C, LY6K, LY75, LY75-CD302, LYPD3, LYPLAL1, LYSMD2, LYST, MACROH2A2, MAFB, MAFF, MAL2, MALL, MAOA, MAP1LC3A, MAP2,
MAP3K6, MAP3K7CL, MAP3K9, MAP7, MAP7D1, MAP9, MAPK10, MAPK13, MAPK4, MAPKBP1, MARCO, MARK1, MARVELD1, MARVELD3, MAST4, MAT2B, MBD2, MBOAT2, MBP, MCC, MCF2, MCL1, MCOLN2, MCTP2, MCUB,
MDFI, MDFIC, ME1, MEAK7, MEF2D, MEGF6, MELTF, MET, METTL15P1, METTL8, MFAP3L, MFAP5, MFSD2A, MFSD6, MGAM, MGAT1, MGLL, MGMT, MGST1, MGST2, MGST3, MICAL2, MICALL1, MICOS10, MICOS10-NBL1,
MICOS10P3, MID2, MIPEP, MISP, MKRN2OS, MKRN4P, MLKL, MLPH, MMAA, MME, MMP14, MMP19, MMP28, MOB3B, MOB3C, MOCOS, MOK, MPO, MPZL1, MPZL2, MPZL3, MR1, MRGPRX3, MROH3P, MROH6,
MRPL24, MRPL30P1, MRPL33, MRPS21P3, MSGN1, MSLN, MSLNL, MSMO1, MSRA, MSRB3, MST1R, MSTN, MSX2, MT1B, MT1E, MT1F, MT1H, MT1JP, MT1L, MT1X, MT2A, MTHFD2L, MTLN, MTMR11, MTMR6,
MTND5P32, MTSS1, MTX1LP, MUC1, MUCL3, MVP, MYBPHL, MYL2, MYL7, MYO1B, MYO1E, MYO5BP2, MYOF, MYPN, MYZAP, NALCN, NAMPTP1, NANOGP7, NANOGP9, NAPRT, NAV1, NAV2, NAXE, NBEAP1, NBL1,
NBPF14, NBPF15, NCF2, NCOA7, NDFIP2, NDRG1, NDUFA2, NDUFB2, NDUFS2, NEBL, NECTIN1, NECTIN4, NEK11, NEMP2, NENF, NETO2, NEURL1B, NF1P9, NFASC, NFIA, NFIB, NFKBIA, NHLH2, NHS, NIFKP1,
NIPAL1, NIPAL2, NIPAL3, NIPAL4, NIT2, NKPD1, NKX1-2, NKX2-5, NKX2-8, NLRP10, NLRP3, NLRP3P1, NMBR, NME3, NME8, NMI, NMNAT2, NMRK1, NMU, NNMT, NOD2, NOP16, NOTCH1, NOTCH2NLA, NOX5,
NPBWR1, NPC2, NPIPA8, NPM1P32, NPM1P39, NPM1P51, NPM1P6, NPY1R, NPY4R, NQO1, NR1I3, NR3C1, NRCAM, NRG1, NSG1, NSRP1P1, NT5C1B, NT5E, NTF4, NTNG1, NTPCR, NUAK2, NUCKS1, NUPR1, NWD1,
OAS1, OCIAD2, OGFRL1, OLAH, OLFM4, OPN3, OPTN, OR10A3, OR10J6P, OR10S1, OR11K1P, OR2A7, OR5BA1P, OR7C1, OR7E125P, OR7E145P, OR7E38P, OR7E62P, OR7E91P, ORMDL2, OSBP2, OSBPL10, OSBPL1A, OSBPL5, OSMR,
OSR1, OSTCP2, OSTF1P1, OTOP1, OVCH1, OVOL1, OVOL2, P2RX6P, P2RY2, P3H2, P4HA2, PABPC3, PACC1, PADI1, PAFAH2, PAGE3, PAK3, PAK6, PALLD, PALM2AKAP2, PAQR5, PAQR7, PARD6G, PARP4P2, PARP8,
PARVA, PATJ, PAX9, PCDH1, PCDH7, PCDHA11, PCDHA12, PCDHA6, PCDHAC1, PCDHAC2, PCDHGA12, PCDHGC3, PCMTD1P7, PCNX2, PCSK1, PDCD1LG2, PDE4DIP, PDGFA, PDGFC, PDGFD, PDK4, PDLIM4, PDPN, PDZD2, PDZK1IP1,
PEA15, PER1, PERM1, PERP, PEX11B, PF4, PFDN2, PFKP, PFN1P6, PFN1P8, PFN4, PGAM4, PGAP4, PGBD5, PGLYRP3, PGLYRP4, PGM1, PHACTR3, PHAX, PHEX, PHLDA2, PHLDA3, PHLDB2, PI3, PID1,
PIGF, PIGN, PIK3C2G, PIK3R1, PINK1, PIPSL, PIR, PITPNM3, PKP1, PKP2, PKP3, PLA2G4A, PLA2G4E, PLA2G4F, PLA2R1, PLAAT1, PLAAT2, PLAT, PLAU, PLCD3, PLCH2, PLCZ1, PLD2, PLD4, PLD5,
PLEC, PLEK2, PLEKHA1, PLEKHA2, PLEKHA3P1, PLEKHA6, PLEKHG3, PLEKHG5, PLEKHN1, PLIN3, PLK3, PLOD2, PLP2, PLS3, PLSCR4, PLXDC2, PLXNA2, PMM2, PMVK, PNLIP, PNLIPRP3, PNPLA4, POF1B, POGK, POLE4,
POLR1D, POLR1G, POLR3G, PON2, POP1, POPDC3, POU2F3, PPA2, PPBP, PPCS, PPFIBP1, PPIAL4C, PPIAP19, PPIC, PPL, PPP1R13L, PPP1R14C, PPP2CB, PPP2R2C, PPP2R3A, PPTC7, PRB3, PRDM1, PRDX6, PRELID2P1,
PRICKLE2, PRKAG2, PRKAR1B, PRKX, PRNP, PROCR, PRODH, PROM2, PROSER2, PRR15, PRR15L, PRR34, PRR5-ARHGAP8, PRR5L, PRRG2, PRRG4, PRSS12, PRSS16, PRSS21, PRSS8, PRUNE1P1, PSAPL1, PSCA, PSEN2, PSG3,
PSG4, PSG6, PSG7, PSMB8, PSORS1C1, PSORS1C2, PSTPIP2, PTAFR, PTCHD4, PTER, PTGER2, PTGES, PTGES3P1, PTGFR, PTGFRN, PTGS1, PTGS2, PTHLH, PTK2B, PTMAP3, PTPN13, PTPN14, PTPN3, PTPRE, PTPRG,
PTPRK, PTPRM, PTPRO, PTPRU, PTPRZ1, PTX3, PWWP3B, PXDC1, PXDN, PXDNL, PYGB, PYGL, PYGO1, PYHIN1, QRFPR, QSOX1, RAB11FIP5, RAB13, RAB17, RAB25, RAB27B, RAB29, RAB32, RAB34, RAB36,
RAB38, RAB3D, RAB3GAP2, RAB4A, RAB7B, RABGGTA, RABIF, RAC2, RAD1P2, RAD51AP2, RAET1E, RAET1G, RAET1L, RALGPS2, RALYL, RAP1GDS1, RAPGEF3, RARG, RARRES1, RASAL1, RASAL2, RASL11B, RASSF6, RASSF9, RBM11,
RBM34, RBM43P1, RBM46, RBM8A, RBMS1, RBMS2, RBMS3, RCAN3, REEP3, RELB, RETREG1, RETSAT, RGPD4, RGS11, RGS12, RGS16, RGS2, RGS20, RHBDL2, RHEBP2, RHOBTB2, RHOC, RHOD, RHOV, RIN1,
RIN2, RIN3, RIPK4, RLN2, RMDN2, RNASE7, RNASEL, RND3, RNF125, RNF135, RNF14, RNF144B, RNF145, RNF148, RNF152, RNF175, RNF180, RNF39, RNPEP, ROBO3, ROBO4, ROR1, ROS1, RPE65, RPL10AP3,
RPL10AP6, RPL12P12, RPL12P13, RPL12P14, RPL12P17, RPL12P6, RPL13AP2, RPL13AP25, RPL13AP3, RPL17, RPL17P41, RPL17P44, RPL17P49, RPL21, RPL21P106, RPL21P107, RPL21P11, RPL21P111, RPL21P120, RPL21P126, RPL21P127, RPL21P13, RPL21P131, RPL21P17, RPL21P18,
RPL21P40, RPL21P47, RPL21P66, RPL22L1, RPL22P11, RPL23AP1, RPL24P2, RPL24P8, RPL26P19, RPL26P31, RPL26P37, RPL29P12, RPL32P34, RPL34P26, RPL34P34, RPL34P6, RPL35AP15, RPL35AP33, RPL35P1, RPL35P4, RPL35P5, RPL35P9, RPL36A-HNRNPH2, RPL36P18, RPL3P11,
RPL3P13, RPL3P3, RPL3P4, RPL3P8, RPL4P4, RPL5P1, RPL5P7, RPL6P21, RPL6P25, RPL6P27, RPL6P30, RPL7P1, RPL8P2, RPL9P31, RPLP1P6, RPS11P1, RPS12P21, RPS12P26, RPS12P28, RPS13P2, RPS15AP12, RPS23P1, RPS23P7, RPS23P9, RPS24P8,
RPS26, RPS26P15, RPS26P6, RPS27AP2, RPS29, RPS3AP25, RPS3AP5, RPS4XP13, RPS4XP20, RPS6KA1, RPS6KA4, RPS7P11, RPS7P3, RPS8P3, RPSAP3, RPSAP52, RPSAP54, RPSAP8, RRAS2, RRM2B, RRP15, RSU1, RSU1P1, RTKN, RTN1,
RTN4RL1, RTTN, RXFP1, RXRA, RYR2, S100A10, S100A11, S100A11P1, S100A12, S100A13, S100A16, S100A2, S100A3, S100A4, S100A6, S100A7, S100A7A, S100A8, S100A9, S100P, S1PR1, SAA1, SAA2, SAA2-SAA4, SAA4,
SACK1A, SACK1B, SACK1F, SACK1H, SAMD12, SAMD5, SAMD9, SAMD9L, SBSN, SCD5, SCEL, SCG5, SCGB1A1, SCGB2A1, SCGB3A2, SCNN1A, SCNN1B, SCNN1G, SCPEP1, SDC1, SDC3, SDC4, SDCBP, SDCBP2, SDCCAG8,
SDHC, SDHD, SDR16C5, SDR42E1, SEC14L2, SECTM1, SELENOW, SEMA3C, SEMA3F, SEPTIN10, SERF1A, SERINC2, SERPINA1, SERPINA3, SERPINA5, SERPINB13, SERPINB2, SERPINB3, SERPINB4, SERPINB5, SERPINB7, SERPINB8, SERPINE1, SERTAD1, SERTAD4,
SETD7, SETP20, SFN, SFRP1, SFTPD, SGCB, SGMS2, SGPP2, SH2D2A, SH2D3A, SH2D4A, SH3BGRL3, SH3BP5L, SH3GLB1, SH3KBP1, SH3RF2, SH3RF3, SH3TC1, SH3TC2, SH3YL1, SHC1, SHC1P1, SHLD2P1, SHLD2P3, SHROOM3,
SIK1, SIL1, SIPA1L2, SIRPA, SIRPB1, SIRPB2, SKP1, SLA, SLAMF7, SLAMF8, SLAMF9, SLC10A6, SLC12A8, SLC16A14, SLC16A2, SLC16A3, SLC16A7, SLC1A3, SLC20A1, SLC20A2, SLC22A14, SLC22A15, SLC22A5, SLC25A18, SLC26A2,
SLC26A7, SLC27A3, SLC27A6, SLC28A3, SLC2A5, SLC2A9, SLC30A1, SLC31A2, SLC34A1, SLC35D1, SLC35F3, SLC37A1, SLC37A2, SLC39A1, SLC39A13, SLC3A2, SLC41A1, SLC41A2, SLC43A3, SLC44A3, SLC44A3-AS1, SLC44A5, SLC45A3, SLC46A3, SLC47A2,
SLC4A3, SLC67A1-AS, SLC6A11, SLC6A15, SLC75A1, SLC7A5, SLC8B1, SLC9A9, SLCO3A1, SLFN12, SLFN13, SLFN5, SLITRK4, SLITRK6, SLPI, SMCO2, SMIM2, SMIM22, SMIM3, SMKR1, SMPDL3B, SMYD2, SNAI2, SNCA, SNCAIP,
SNCG, SNPH, SNRPD2P2, SNRPE, SNX18P7, SNX19P3, SNX24, SNX5P1, SNX7, SORBS3, SOWAHC, SOX15, SOX7, SP100, SPA17, SPAG1, SPANXC, SPANXD, SPART, SPATA18, SPATA20P1, SPATS2L, SPEG, SPESP1, SPINK5,
SPINK6, SPINT1, SPINT2, SPMAP2, SPOCK1, SPRR1A, SPRR1B, SPRR2A, SPRR2D, SPRR2E, SPRR2G, SPRR3, SPRR4, SPRTN, SPRYD7, SPSB1, SPTLC3, SPTSSA, SPX, SQOR, SRFBP1, SRGAP3, SRP68P1, SRPX, SRPX2,
SSH3, ST13P20, ST14, ST3GAL4, ST6GALNAC2, ST6GALNAC5, STAC, STAP2, STARD13, STAT4, STAT6, STBD1, STEAP3, STING1, STK10, STK17A, STK32A, STN1, STOM, STON2, STPG1, STRCP1, STX6, SUCLG2, SUGCT,
SULF2, SULT1D1P, SULT1E1, SUPT20HL1, SUSD2, SUSD4, SVEP1, SVIL, SYBU, SYCE1L, SYNC, SYT14, SYT8, SYTL1, TACC2, TACSTD2, TAFA1, TAFA3, TAGLN, TAGLN2, TAGLN2P1, TAGLN3, TANC1, TAX1BP3, TBC1D2,
TBC1D30, TBC1D3C, TBC1D3E, TC2N, TCEAL3, TCEAL4, TCHH, TCHHL1, TDRD5, TDRP, TENM3, TENM4, TENT5B, TES, TFAP2A, TFAP2C, TFB2M, TFCP2L1, TG, TGFA, TGFBI, TGFBR2, TGM1, TGM4, TGM5,
THAP12P3, THBD, THBS1, THG1L, THSD1, THSD4, TICAM1, TIGAR, TIMM17A, TIMP1, TIMP3, TINAGL1, TINCR, TIPARP, TIPE3, TIPRL, TLCD3A, TLL1, TLR1, TLR3, TLR5, TLR6, TM4SF1, TM4SF19, TM7SF3,
TMA7, TMBIM1, TMCC3, TMCO1, TMCO4, TMEM102, TMEM125, TMEM139, TMEM14A, TMEM154, TMEM168, TMEM17, TMEM171, TMEM176B, TMEM192, TMEM238, TMEM256-PLSCR3, TMEM265, TMEM35B, TMEM40, TMEM43, TMEM51, TMEM61, TMEM63C, TMEM71,
TMEM79, TMEM92, TMOD3, TMPRSS11E, TMPRSS11F, TMPRSS11GP, TMPRSS3, TMPRSS7, TMSB10, TMT1A, TMTC1, TNFAIP2, TNFAIP3, TNFAIP6, TNFAIP8, TNFRSF10A, TNFRSF10D, TNFRSF12A, TNFRSF25, TNFRSF6B, TNFSF10, TNFSF11, TNFSF12, TNFSF12-TNFSF13, TNFSF14,
TNFSF15, TNFSF18, TNIP1, TNIP3, TNNI1, TNNI2, TNNI3K, TNRC18P2, TNS4, TOMM20, TOP3BP1, TP53AIP1, TP53I3, TP63, TPBG, TPD52L1, TPM2, TPRG1, TPRG1L, TPT1, TPT1P2, TPT1P5, TPT1P7, TPT1P8, TRABD2A,
TRAF3IP2, TRAF3IP3, TRAF5, TRAM1L1, TRAPPC2B, TRBV12-5, TRBV9, TREH, TREM1, TREM2, TRERF1, TREX2, TRIM16, TRIM16L, TRIM22, TRIM29, TRIM34, TRIM35, TRIM47, TRIM6-TRIM34, TRIM7, TRIML2, TRIP6, TRL-AAG2-3, TRMT6,
TSACC, TSC22D3, TSLP, TSPAN1, TSPAN4, TSPO, TSSK1B, TSTD1, TTC22, TTLL11, TTPAL, TUBA4A, TUBAL3, TUBB3, TUBB6, TUFT1, TUSC1, TUSC3, TWIST1, TWIST2, TXN, TXNDC17, TXNIP, TYMP, UAP1,
UBE2B, UBE2F, UBQLN4P1, UBTFL9, UCK2, UCN2, UEVLD, UFC1, UGP2, UGT1A6, UGT1A7, UGT1A8, UGT8, ULBP2, ULK2, UNC5B, UNC5D, UNC93B1, UPK3BP1, UPP1, UQCRBP2, UQCRQ, USP43, USP53, UST,
UTP25, VAMP8, VANGL1, VAT1L, VAV3, VDAC1, VDAC1P1, VDR, VEGFC, VGLL1, VGLL3, VNN1, VPS4B, VSIG1, VSIG8, VSIR, VSNL1, VSTM2L, WASF3, WBP1LP2, WFDC12, WFDC2, WFDC5, WFDC6, WLS,
WNT10A, WNT4, WNT7A, WNT9A, WWC1, WWC3, XDH, XKR6, YAP1, YAP1P1, YBX3, YIPF5, YWHAZ, YWHAZP2, YWHAZP8, ZBED2, ZBTB16, ZBTB38, ZC3H11B, ZC3H12A, ZC3H12C, ZCWPW2, ZFP36, ZFP36L1, ZFP57,
ZMAT3, ZMYND15, ZNF185, ZNF204P, ZNF215, ZNF311, ZNF354A, ZNF354C, ZNF395, ZNF462, ZNF488, ZNF532, ZNF658B, ZNF695, ZNF718, ZNF732, ZNF750, ZNF836, ZNF860, ZP4
